Term: arthritis
Species: Homo sapiens
Database: DISEASES (Jensen lab), knowledge channel; confidence from 1 to 5
Description: A bone inflammation disease that involves a response to irritation or injury, characterized by joint pain, swelling, stiffness located in joint.
Identifier: DOID:848
Synonyms: arthritides; inflammatory disorder of joint; polyarthritis
Parent terms: is a bone inflammation disease; is a arthropathy
Child terms with annotated genes: Blau syndrome (1); gout (6); ankylosing spondylitis (17); rheumatoid arthritis (31); osteoarthritis (7); psoriatic arthritis (8)

Genes annotated directly (5):
- SAA1 (serum amyloid A1): confidence 4, AmyCo
- SAA2 (serum amyloid A2): confidence 4, AmyCo
- TTR (transthyretin): confidence 3, AmyCo
- PRPS1 (phosphoribosyl pyrophosphate synthetase 1): confidence 4, UniProtKB-KW
- HPRT1 (hypoxanthine phosphoribosyltransferase 1): confidence 4, UniProtKB-KW

Genes annotated directly: confidence 5, MedlinePlus (43):
ABCG2 ALDH1A2 ANKRD55 ASTN2 CARD14 CCN6 CD247 COL11A1 CTLA4 DOT1L FAS GDF5 HLA-A HLA-B HLA-C HLA-DPB1 HLA-DQA1 HLA-DQB1 HLA-DRB1 HLA-G IL12B IL13 IL23R IL2RA IL2RB
IL6 LACC1 MCF2L MIF NCOA3 PTPN2 PTPN22 RUNX1 SLC11A1 SLC2A9 STAT4 TNF TNFAIP3 TRAF1 TRAF3IP2 TYK2 UBE2L3 ZFP36L1

Further genes annotated to more specific terms (12):
ERAP1, IL1R2, CARD9, IL6R, IL1A, IL1R1, PTGER4, IL27, NOD2, IL17A, STAT3, ERAP2
